Kinase: RPS6KA4 (ribosomal protein S6 kinase A4)
Species: Homo sapiens
Database: KEA3, STRING library
Content: functional partners from STRING

Associated proteins (573):
CPTP, ESRRA, SNX14, ADAT3, EIF4EBP2, RAB35, EXOC2, CORO1B, TNIP1, CLTC, MAPKAPK5, NAPRT, DMAP1, NFKB2, USP35, SH3BP1, ARL14, TP53I13, UBALD1, CHD3, TAOK2, GAS2L1, PRMT5, ANXA11, AP1S2,
BAZ1A, AARS1, RARA, ZNF768, SF3B1, ABCF3, INS, MARK2, AMDHD2, PAK4, INPP1, HSPA14, AGPAT3, MGAT4B, H3C13, CLUH, GALNT2, CCDC102A, H3C12, NUDT18, TAF1, FKBP8, MAPK7, ABHD17A, ABHD8,
LMNTD2, NCOR2, MEF2D, RTL10, MAP3K20, MAP2K1, H3-4, KLHDC3, DUSP8, ANGPTL6, NAB1, CENPF, ZNF653, CSNK2B, SMARCA1, MROH6, RNPEPL1, TMEM102, NFATC1, RPS6KA5, HPCAL1, AKT1S1, CREB3L4, GTF2E2, ABCD1,
ITPKC, H3C14, H3C4, RICTOR, FBXO5, CCNG2, MYD88, PDXP, MAP3K6, CSNK2A2, TMEM259, PSMA3, RPS28, SETDB1, ATF2, UBE4B, ELP3, PCSK2, CPOX, KAT8, KCNK4, TNFSF15, BPTF, HPCA, ILKAP,
RUNDC3B, EDA, SCAF1, EHBP1L1, DHX9, TOLLIP, TAF1L, DIDO1, ATAD3A, CENPB, PPIL2, RRAS, SART1, TSC22D3, MAP2K3, TNIP3, TRAF6, H3C3, IRF5, MARCKS, ANXA5, STAT4, H3C15, HSPB2, TAOK3,
CSK, H3-5, MINK1, WBP2, UNC93B1, AP1G2, EIF4E, IKBKE, WDR81, UBE2S, RPS6KA2, RPS6, AP2B1, ANXA7, HPS6, AP1S1, IRAK1, SMARCA4, ATP6V0B, RUFY3, AGO2, S100P, HAT1, RAPGEF1, GSK3B,
RPS6KA1, ANXA9, ARHGEF18, MAPK4, TPRN, EHMT2, LMNTD1, DPP7, RGS20, NELFB, KRAS, TNFRSF1A, ANXA8, CYTH2, DUSP5, ARHGDIA, AP2M1, ZBTB7B, PIMREG, CPLANE2, DOT1L, CSNK2A1, H3C7, MAPK15, CD58,
ZBTB47, MRM1, IKZF3, TNK2, PLEC, IMPDH1, DNASE2, BOP1, SH2B2, H3C8, LMF2, ATP6V0A1, SIRT6, INTS1, NRG3, ZNF865, PIK3R3, SMARCA2, CCDC106, COLGALT1, BCAR1, CCS, MAPK1, TDRD9, ABHD16B,
RPS6KC1, CTU1, MACIR, ZNF777, MSL3, TUBGCP6, CHUK, MARCHF2, NFKB1, SCRIB, MTA1, EML3, MAP3K11, USP20, TUBGCP3, TOMM40L, HMGN5, DEXI, PIK3R2, RRAGA, AGO4, CDC42BPG, PHC1, TAP2, CAND1,
CCDC61, RHEB, TRIP10, GNA15, LRFN4, DOK2, TRMT61A, ANXA6, BRIX1, EIF4EBP3, SSH3, MAPKAPK2, KHSRP, PYGB, ZNF837, SLC19A4P, TP53, LMAN2L, CKAP5, TMC1, NCOA6, GNA13, NINL, CLTA, TAF6L,
CREBBP, DYRK3, FBXO28, TBC1D2, SLC2A4RG, RPUSD1, JOSD2, NACC1, MRPL44, NAB2, PARP10, DLG3, ELF4, SETD7, MAP2K5, H2AZ1, PI4KB, FMR1, CDC34, ATF6B, CD180, ANXA2, PIEZO1, EFHD2, TRAF3,
AARS2, ASIC2, SH3GL2, S100A3, DDIT3, TNFAIP2, TOP2B, CDC25B, ZNF205, SBNO2, ANAPC2, SIK1, DUSP1, SENP3, WDR5, RAVER1, ANXA8L1, RASAL2, CALM2, TCIRG1, CDKN1B, PSMD7, CYLC1, JUN, TRMT2A,
ERCC8, PAQR4, H3C10, SLC25A10, CACNB1, LMNA, MORF4L1, CREB3L2, CTDSP1, DENND1B, FUCA1, CREB3L3, MSL2, TLR4, ATF4, CREB5, TAOK1, PDPK1, FAM53B, MRPS25, MED15, PCYT2, GTF2F1, PPP1R12C, BABAM1,
ADCK5, DOHH, INF2, ANXA4, TTYH3, CREB3, ETV6, LMNB1, EP300, KLHL17, RELA, ZAP70, KAT5, FSTL3, PELI3, HAGHL, MTA2, CCRL2, TTI2, CLEC16A, H3C6, RUFY2, ZBTB12, PITX1, MOGS,
RPS6KA3, SUZ12, A1BG-AS1, DDIT4L, SH3BP5L, SLC14A2, H3C11, PPP6R1, IDNK, RRAS2, PWWP2B, INPPL1, TSC22D4, HSPB3, GRIN1, PIP5K1C, LRRC45, MMEL1, SETD1B, MTOR, ANXA1, ZNF598, DCAF15, GLI4, AGO1,
ATF1, CDC5L, TELO2, CELA2B, WBP2NL, H3-7, OPLAH, POLD1, CDCA5, FBXL19, CREB1, ST3GAL4, NRAS, RARG, HMGN1, NCK2, FXR1, IKBKG, KMT5B, NIBAN2, MAPK11, NCLN, NFKBIL1, MAFK, NBEAL2,
CARD9, ZNF316, IDUA, UPF1, CD2, TOMM40, AP2A2, ZNF787, BCL3, RTEL1, OGFR, HRAS, MAP2K2, ANXA13, AP2S1, RAD51B, TSC1, TOE1, CAB39, SNX29, HDAC10, SPATA2L, SNX17, DDX42, MGAT5,
CTDP1, SELENON, CBX6, MYLK2, L1CAM, MKNK2, ZNF324B, MKLN1, ESS2, CCDC85B, MESD, H3C2, NCALD, AKT1, TOMM20, DVL1, DUSP7, ARAF, BRAF, LRRC41, RUBCN, TESK1, NDOR1, CLCN7, KIFC2,
SETD1A, IL12RB2, MAPK3, MAP2K6, NRBP1, RPL3, TGM6, CCNT1, GNA12, ERF, MRPS10, RPL3L, SMAD3, CTDNEP1, MAPK14, YWHAB, RECQL4, S100B, H3C1, SUN2, FAM20A, RAB40C, H2AZ2, PHC2, SMARCA5,
TSC2, STK11IP, NEURL4, KIF22, CEBPB, PXK, IRF2BP1, FXR2, ETS2, TAB1, YWHAQ, FZR1, DGKQ, SBF1, FAM20C, NKIRAS1, DYRK1B, COPB2, HSPB1, MAPK12, KCNK2, MAPK13, MAPK6, RPL30, DES,
TWF2, EIF4EBP1, RPL8, KLF16, SMARCD2, NOB1, ACAP3, RPTOR, ADCK2, SPOUT1, SMARCE1, TPR, LMNB2, SPIB, PNPLA6, LY86, H3-3B, FLNA, ZNF628, CELSR3, CREB3L1, REXO1, RPS6KA6, AP2A1, MSL1,
SOCS1, PRPF19, H3-3A, PPP1R9B, RUFY1, CACNB3, CSNK2A3, ADRM1, IRAK3, CTSZ, PLCG2, NCOA1, AP3M2, TTI1, TNPO3, EEF2, SOS1, ANXA10, ANXA3, BICRA, TRPM5, RPGR, RARB, DUSP12, RUNDC3A,
SLC27A4, FASTK, POU2AF1, FBXL6, KLC2, TICAM1, ZC3H3, TYROBP, RAF1, VIM, ADAM15, ELMO1, SLC26A1, ARF6, ZNF524, EIF4G2, QKI, FOS, PLCL2, EXOC5, PNPLA2, REM1, KAT2A
